Kinase: PDGFRbeta
Species: Homo sapiens
Database: KEA3, NetworKIN library
Content: substrates predicted by NetworKIN

Predicted substrates (65):
- AKT1 (AKT serine/threonine kinase 1)
- DNM2 (dynamin 2)
- MTOR (mechanistic target of rapamycin kinase)
- PRKCD (protein kinase C delta)
- INPPL1 (inositol polyphosphate phosphatase like 1)
- PIK3R1 (phosphoinositide-3-kinase regulatory subunit 1)
- EGFR (epidermal growth factor receptor)
- LRP6 (LDL receptor related protein 6)
- TRIP11 (thyroid hormone receptor interactor 11)
- SOS1 (SOS Ras/Rac guanine nucleotide exchange factor 1)
- CCND1 (cyclin D1)
- PRDX2 (peroxiredoxin 2)
- FYN (FYN proto-oncogene, Src family tyrosine kinase)
- PIK3R3 (phosphoinositide-3-kinase regulatory subunit 3)
- GRB10 (growth factor receptor bound protein 10)
- SHC2 (SHC adaptor protein 2)
- BCR (BCR activator of RhoGEF and GTPase)
- SOS2 (SOS Ras/Rho guanine nucleotide exchange factor 2)
- SRC (SRC proto-oncogene, non-receptor tyrosine kinase)
- PDCD6IP (programmed cell death 6 interacting protein)
- STAT3 (signal transducer and activator of transcription 3)
- PTEN (phosphatase and tensin homolog)
- RASA1 (RAS p21 protein activator 1)
- CTNNB1 (catenin beta 1)
- PDGFRA (platelet derived growth factor receptor alpha)
- PIK3CG (phosphatidylinositol-4,5-bisphosphate 3-kinase catalytic subunit gamma)
- ZFHX3 (zinc finger homeobox 3)
- BCAR1 (BCAR1 scaffold protein, Cas family member)
- LCK (LCK proto-oncogene, Src family tyrosine kinase)
- SHB (SH2 domain containing adaptor protein B)
- PDGFD (platelet derived growth factor D)
- FRS2 (fibroblast growth factor receptor substrate 2)
- FER (FER tyrosine kinase)
- STAT1 (signal transducer and activator of transcription 1)
- FGR (FGR proto-oncogene, Src family tyrosine kinase)
- JAK2 (Janus kinase 2)
- PTPN1 (protein tyrosine phosphatase non-receptor type 1)
- PDGFRB (platelet derived growth factor receptor beta)
- PTPRJ (protein tyrosine phosphatase receptor type J)
- EGF (epidermal growth factor)
- GRB14 (growth factor receptor bound protein 14)
- SH2B2 (SH2B adaptor protein 2)
- MAX (MYC associated transcriptional regulator X)
- LYN (LYN proto-oncogene, Src family tyrosine kinase)
- SHC4 (SHC adaptor protein 4)
- YES1 (YES proto-oncogene 1, Src family tyrosine kinase)
- BLK (BLK proto-oncogene, Src family tyrosine kinase)
- PIK3CD (phosphatidylinositol-4,5-bisphosphate 3-kinase catalytic subunit delta)
- PIK3R2 (phosphoinositide-3-kinase regulatory subunit 2)
- FIP1L1 (factor interacting with PAPOLA and CPSF1)
- ACP1 (acid phosphatase 1)
- NFYA (nuclear transcription factor Y subunit alpha)
- NCK2 (NCK adaptor protein 2)
- DPM1 (dolichyl-phosphate mannosyltransferase subunit 1, catalytic)
- GRB2 (growth factor receptor bound protein 2)
- PLCG2 (phospholipase C gamma 2)
- PIK3CB (phosphatidylinositol-4,5-bisphosphate 3-kinase catalytic subunit beta)
- PIK3CA (phosphatidylinositol-4,5-bisphosphate 3-kinase catalytic subunit alpha)
- ETV6 (ETS variant transcription factor 6)
- SHC3 (SHC adaptor protein 3)
- MPL (MPL proto-oncogene, thrombopoietin receptor)
- FGF10 (fibroblast growth factor 10)
- CBL (Cbl proto-oncogene)
- NCK1 (NCK adaptor protein 1)
- ARHGEF7 (Rho guanine nucleotide exchange factor 7)
